Organism: Homo sapiens
Source: Enrichr library Jensen COMPARTMENTS
Set type: proteins located in a subcellular compartment
Resource: http://compartments.jensenlab.org/

Genes (81):
EPS15 SCYL1 AP4E1 AP4M1 CHMP4A SGIP1 NECAP1 CHMP1B GGA1 CLTCL1 CHMP4B DIPK2A SYNJ1 AP4B1 AP5B1 AP5S1 NECAP2 SEC24A NCALD SYNRG SEC24D AP1B1 COPG2 AP1S3 SEC31B
SEC24C GGA3 AP3M1 AP5Z1 SCN10A AP2A1 COPZ2 AP3B1 AP2B1 SEC31A CLTC AP2S1 COPB1 AP2A2 ARCN1 EPN2 AFTPH VPS18 GGA2 PANK1 AP3D1 TMED3 AP3M2 AP5M1 COPA
AP1M1 CHMP2A AP3S1 IGF2R SLC18A3 SEC23B ARL6 SCLT1 COPB2 TMED7 AP1G1 EPS15L1 DNM1 AP2M1 KCNQ5 CLTB AP1S1 AP3B2 CLTA AP1G2 COPZ1 SEC23A SEC24B AP3S2 AP1S2
AP1M2 VPS41 VPS39 COPG1 VMA21 COPE

Gene list: Membrane coat
